Organism: Homo sapiens
Source: Human Phenotype Ontology gene annotations

Genes with this phenotype in their diseases (2):
- ERF (ETS2 repressor factor): craniosynostosis 4 (OMIM:600775, 1/2)
- TWIST1 (twist family bHLH transcription factor 1): Robinow-Sorauf syndrome (OMIM:180750, 1/2)

Phenotype: Pansynostosis
Craniosynostosis of all calvarial sutures.
Identifier: HP:0011325
Synonyms: Sysnostosis of all cranial sutures
Parent terms: is a Multiple suture craniosynostosis
